GO term: isoleucine transport
Species: Xenopus tropicalis
Database: Gene Ontology annotations
Description: The directed movement of isoleucine, (2R*,3R*)-2-amino-3-methylpentanoic acid, into, out of or within a cell, or between cells, by means of some agent such as a transporter or pore.
Identifier: GO:0015818
Parent terms: is a branched-chain amino acid transport; is a neutral amino acid transport
Aspect: biological process
Evidence codes: ISS sequence or structural similarity

Genes annotated directly (1):
- slc43a2 (solute carrier family 43 (amino acid system L transporter), member 2): acts upstream of or within, ISS
